Organism: Homo sapiens
Source: miEAA, GO Annotations indirect mature

microRNAs (134):
hsa-let-7a-5p, hsa-let-7b-5p, hsa-let-7c-5p, hsa-let-7d-5p, hsa-let-7e-5p, hsa-let-7f-5p, hsa-let-7g-5p, hsa-let-7i-5p, hsa-miR-1-3p, hsa-miR-101-3p, hsa-miR-10b-5p, hsa-miR-1205, hsa-miR-1252-3p, hsa-miR-125a-3p, hsa-miR-1277-3p, hsa-miR-129-5p, hsa-miR-132-3p, hsa-miR-1321, hsa-miR-139-5p, hsa-miR-144-3p, hsa-miR-146a-5p, hsa-miR-155-5p, hsa-miR-17-5p, hsa-miR-181a-5p, hsa-miR-182-5p,
hsa-miR-1827, hsa-miR-190a-3p, hsa-miR-1910-3p, hsa-miR-198, hsa-miR-19a-3p, hsa-miR-19b-3p, hsa-miR-200b-3p, hsa-miR-200c-3p, hsa-miR-202-3p, hsa-miR-204-5p, hsa-miR-20a-5p, hsa-miR-211-3p, hsa-miR-211-5p, hsa-miR-23a-3p, hsa-miR-23b-3p, hsa-miR-24-3p, hsa-miR-2467-3p, hsa-miR-27b-3p, hsa-miR-296-5p, hsa-miR-297, hsa-miR-3065-5p, hsa-miR-30a-3p, hsa-miR-30a-5p, hsa-miR-30b-5p, hsa-miR-30c-5p,
hsa-miR-30d-5p, hsa-miR-30e-5p, hsa-miR-3121-3p, hsa-miR-3149, hsa-miR-3163, hsa-miR-320c, hsa-miR-326, hsa-miR-335-3p, hsa-miR-34a-5p, hsa-miR-34b-3p, hsa-miR-34c-5p, hsa-miR-3529-3p, hsa-miR-3609, hsa-miR-3612, hsa-miR-363-3p, hsa-miR-3665, hsa-miR-377-5p, hsa-miR-379-3p, hsa-miR-380-3p, hsa-miR-410-3p, hsa-miR-411-3p, hsa-miR-4257, hsa-miR-4270, hsa-miR-4276, hsa-miR-4302,
hsa-miR-4418, hsa-miR-4441, hsa-miR-4450, hsa-miR-4458, hsa-miR-4495, hsa-miR-449a, hsa-miR-4500, hsa-miR-4528, hsa-miR-4537, hsa-miR-455-3p, hsa-miR-4637, hsa-miR-4655-5p, hsa-miR-4739, hsa-miR-4755-5p, hsa-miR-4756-5p, hsa-miR-4793-5p, hsa-miR-487b-3p, hsa-miR-491-5p, hsa-miR-5003-5p, hsa-miR-5006-3p, hsa-miR-5088-3p, hsa-miR-509-3-5p, hsa-miR-509-5p, hsa-miR-515-5p, hsa-miR-5196-3p,
hsa-miR-519d-5p, hsa-miR-519e-5p, hsa-miR-548c-3p, hsa-miR-567, hsa-miR-5680, hsa-miR-5695, hsa-miR-6086, hsa-miR-623, hsa-miR-627-3p, hsa-miR-648, hsa-miR-6499-3p, hsa-miR-650, hsa-miR-6511a-5p, hsa-miR-6516-5p, hsa-miR-657, hsa-miR-6733-3p, hsa-miR-675-3p, hsa-miR-6754-5p, hsa-miR-6756-5p, hsa-miR-6761-3p, hsa-miR-6766-5p, hsa-miR-6777-5p, hsa-miR-6825-5p, hsa-miR-6857-5p, hsa-miR-6889-5p,
hsa-miR-7-1-3p, hsa-miR-7-2-3p, hsa-miR-766-5p, hsa-miR-8084, hsa-miR-9-5p, hsa-miR-92a-2-5p, hsa-miR-92a-3p, hsa-miR-935, hsa-miR-98-5p

microRNA set: negative regulation of endothelial cell chemotaxis (GO:2001027)
